Gene set: PLK2
Species: Homo sapiens
Database: Harmonizome dataset Kinase Library Serine Threonine Kinome Atlas
Description: polo-like kinase 2. The protein encoded by this gene is a member of the polo family of serine/threonine protein kinases that have a role in normal cell division. This gene is most abundantly expressed in testis, spleen and fetal tissues, and its expression is inducible by serum, suggesting that it may also play an important role in cells undergoing rapid cell division. Alternatively spliced transcript variants encoding different isoforms have been found for this gene. [provided by RefSeq, Nov 2011] (NCBI Entrez Gene Database, 10769)
Set type: kinase
Association: substrate-kinase associations from high-thorughput phosphoproteomics data
Measurement: protein phosphorylation by PSPA

Genes (100):
EIF1AD WASF2 MFAP1 HP1BP3 SART1 PPP1R1B PNMA2 NPM3 NEK1 SEPTIN5 SEPTIN1 VAMP4 BSN STK4 CHD8 BRF1 CAMSAP2 U2SURP POLR3GL TJP1 CTDP1 EIF4G2 TACC1 STK3 RPL22L1
EIF2B5 XRN1 C2CD2 WBP11 BRMS1 POP5 LTV1 MCM3 SEC63 PHIP KIF13A RANBP3 ARID4B ARID4A MYBL2 CLNS1A NUCLEOLIN MIER1 NPHP1 SMARCA2 SLF2 CIAPIN1 HSP90AB1 CCDC97 SUDS3
TCOF1 WWC2 CEBPZ RFC1 CASP8AP2 PBK PTGES3 MTFR2 PRDM4 NUP98 XPC PHF8 NUPR1 ANP32A KDM1A VPS13A KIDINS220 ILF2 CDC34 CEP43 SCRIB MAGED4B KDM2A BMS1 NOP2
OCRL PPIP5K2 NOLC1 EIF2S2 TPR ANK2 CABIN1 ARHGEF28 INTS1 CCDC138 KDM5A DIDO1 ERCC6L UBR4 CNTROB GGPS1 ZHX3 TMEM51 MRTO4 IPO8 TANK TMX1 LCP2 GPATCH11 CPLX1
